Organism: Homo sapiens
Source: KEA3, BioGRID 2021 library
Content: binding partners from BioGRID

Interacting proteins (37):
- VHL (von Hippel-Lindau tumor suppressor)
- NEK7 (NIMA related kinase 7)
- HSPA1B (heat shock protein family A (Hsp70) member 1B)
- CACYBP (calcyclin binding protein)
- HSP90AA1 (heat shock protein 90 alpha family class A member 1)
- TTC4 (tetratricopeptide repeat domain 4)
- TUBA1A (tubulin alpha 1a)
- ADAMTSL4 (ADAMTS like 4)
- CDKAL1 (CDKAL1 threonylcarbamoyladenosine tRNA methylthiotransferase)
- RGS20 (regulator of G protein signaling 20)
- UXT (ubiquitously expressed prefoldin like chaperone)
- NEK9 (NIMA related kinase 9)
- NUDCD2 (NudC domain containing 2)
- STIP1 (stress induced phosphoprotein 1)
- TTC1 (tetratricopeptide repeat domain 1)
- KRTAP13-2 (keratin associated protein 13-2)
- PIH1D1 (PIH1 domain containing 1)
- SUGT1 (SGT1 assembly cochaperone of MIS12 kinetochore complex)
- RPAP3 (RNA polymerase II associated protein 3)
- MOB4 (MOB family member 4, phocein)
- HSPA1L (heat shock protein family A (Hsp70) member 1 like)
- UNC45A (unc-45 myosin chaperone A)
- TRIM69 (tripartite motif containing 69)
- MTR (5-methyltetrahydrofolate-homocysteine methyltransferase)
- NUDCD3 (NudC domain containing 3)
- TRIM42 (tripartite motif containing 42)
- NUDC (nuclear distribution C, dynein complex regulator)
- CDC37 (cell division cycle 37, HSP90 cochaperone)
- OXER1 (oxoeicosanoid receptor 1)
- HSPA6 (heat shock protein family A (Hsp70) member 6)
- AIP (AHR interacting HSP90 co-chaperone)
- ANKS3 (ankyrin repeat and sterile alpha motif domain containing 3)
- EGFR (epidermal growth factor receptor)
- FKBP4 (FKBP prolyl isomerase 4)
- UBC (ubiquitin C)
- TCF4 (transcription factor 4)
- ANKS6 (ankyrin repeat and sterile alpha motif domain containing 6)

Kinase: NEK8 (NIMA related kinase 8)
